Organism: Xenopus tropicalis
Source: Alliance of Genome Resources disease annotations
Evidence codes: IEA electronic annotation

Associated genes (1):
- hras (HRas proto-oncogene, GTPase): implicated via orthology, IEA based on HRAS (Hsa)

Further genes annotated to more specific terms (42):
- anxa1 (annexin A1 gene 1)
- anxa1.3 (annexin A1 gene 3)
- ccl20 (C-C motif chemokine ligand 20)
- ccl20.2 (C-C motif chemokine 20 gene 2)
- ccl20a (C-C motif chemokine 20)
- cdkn1a (cyclin-dependent kinase inhibitor 1A)
- cib1 (calcium and integrin binding 1)
- ctla4 (cytotoxic T-lymphocyte associated protein 4)
- ctnnb1 (catenin beta 1)
- cxcr4 (C-X-C motif chemokine receptor 4)
- fhit (fragile histidine triad)
- foxp3 (forkhead box P3)
- il10 (interleukin 10)
- il12b (interleukin 12B)
- il6 (interleukin 6)
- LOC100485927 (toll-like receptor 2 type-2)
- LOC100486059 (uncharacterized LOC100486059)
- LOC100495962 (toll-like receptor 8)
- LOC116407943 (uncharacterized LOC116407943)
- LOC116408033 (interferon omega-1-like)
- mlh1 (mutL homolog 1)
- msh2 (mutS homolog 2)
- myd88 (myeloid differentiation primary response 88)
- naga (N-acetylgalactosaminidase, alpha-)
- pdcd1 (programmed cell death 1)
- pik3ca (phosphatidylinositol-4,5-bisphosphate 3-kinase catalytic subunit alpha)
- ptpn11 (protein tyrosine phosphatase, non-receptor type 11)
- ptpn6 (protein tyrosine phosphatase non-receptor type 6)
- rhoh (ras homolog family member H)
- serpinf1 (serpin peptidase inhibitor, clade F (alpha-2 antiplasmin, pigment epithelium derived factor), member 1)
- tgfb1 (transforming growth factor beta 1)
- tlr2 (toll like receptor 2)
- tlr3 (toll like receptor 3)
- tlr7 (toll like receptor 7)
- tlr8 (toll like receptor 8)
- tlr9 (toll like receptor 9)
- tmc6 (transmembrane channel like 6)
- tmc8 (transmembrane channel like 8)
- tmem207 (transmembrane protein 207)
- tnf (tumor necrosis factor)
- wnt10a (Wnt family member 10A)
- xilr1 (Ig-like receptor 1)

Disease: skin benign neoplasm
A benign proliferation in the skin.
Identifier: DOID:3165
Synonyms: benign neoplasm of skin; benign tumor of skin
Parent terms: is a integumentary system benign neoplasm; is a Skin Neoplasms
Child terms with annotated genes: eyelid benign neoplasm (1); epidermal appendage tumor (1); skin hemangioma (1); hair follicle neoplasm (2); sebaceous gland neoplasm (4); seborrheic keratosis (3); Benign Skin Neoplasms, Epithelial (31)
